# amnion epithelium

Organism: Homo sapiens
Source: Harmonizome dataset TISSUES Text-mining Tissue Protein Expression Evidence Scores
Set type: tissue
Association: protein-tissue associations from automated text-mining of biomedical literature
Measurement: association by text-mining

Genes (250):
PTGES3, AQP3, PTGES, AQP8, PLA2G4A, IL1B, AQP9, CCNF, HLA-G, PTGS2, SERPINH1, SMARCA1, HSD11B1, IL1RAP, UCN, DEFB104B, MMP9, NANOG, PLIN2, IL33R, FN1, OXTR, SLPI, FZD9, EFEMP1,
PLIN3, NEFM, ABCC5, PLIN1, IVL, SOX2, KRT14, FGF6, SFTPC, KAT5, HYI, TTPA, TERT, MMP1, ABCG2, AQP1, FBLN1, DUT, HLA-C, PGAM1, IL33, FOXO1, FOXO4, PTK2, THY1,
IL4, NR3C1, NFKB1, NOG, S100A12, KRT3, SERPINB2, SIRT2, FOXO3, FGF7, TNFRSF14, IL6, MIR145, LOX, SIRT1, NES, IGFBP6, TIMP1, CD44, BAG3, TP63, MMP2, NAMPT, HLA-E, RB1,
PTH1R, LTBR, HMX1, HLA-A, FSD1, GDF15, CAMK2B, PKNOX1, ECE1, IFNA1, CPE, REV3L, HMGB3, EIF3K, CHKB, OXT, CDK10, ANXA3, PTPA, EIF3H, MTA3, CD38, CHPT1, KLF4, GPR132,
DAZL, PCYT1B, CXCR5, NTF3, FLT3, CDK5R1, CD34, MTNR1A, CEPT1, TLR6, GAB1, PDCL2, EIF2AK1, CD3G, SMPD1, BCL6, DEFB103A, SOX17, PMCH, KITLG, MTNR1B, EGFR, TLR10, HOXB8, TNFRSF9,
LYL1, LY9, IL3, SOS1, EPO, IL7, BACH2, UCHL3, DEFB103B, GDF9, CD70, CD40, H2AX, BDNF, CARM1, CNTN1, TGFBR2, PARP1, TGM1, SOCS3, SYCP3, PSIP1, BCL2, STYK1, ACTG2,
CXCL12, STAT5A, EIF2AK4, SYK, CD27, ETV1, PTPRC, CD59, TGFBR1, AICDA, FCER1G, IFNB1, CSTA, ITLN1, PCYT1A, SLC35B2, TNFSF10, B2M, HBB, TGFB1, ACTA2, SNAI1, PTPRN2, CD9, PITX3,
KLF1, ACP2, IL2, ACVR2A, TCF12, ACVR1B, RAG1, CNTF, GJB2, STAT1, IGHV4-39, IL7R, RAD50, TNF, RAG2, PHGDH, DLL1, CD4, ALPG, ALPL, ALPP, CYP1A1, TP53, IFNL2, IFNL1,
DGAT1, BTC, POU5F1, RUNX1, ZP3, ALB, TCF4, PTGDS, FLT1, KRT7, A1BG, IL21, AURKA, RAF1, DSP, RAB27A, CD200, CXCL8, IL21R, SRC, SMPD2, GRK2, ID3, IFNL3, RELB,
CD40LG, MATK, ARHGEF1, CRK, UMOD, PPP2CA, CX3CL1, CD55, PROM1, LIG3, NOTCH2NLA, TGFB3, CCN1, NOTCH2, MMUT, FGF2, GADD45A, CDH1, TLR1, KRT19, PSMA7, GDNF, CSF2, MGAM, ARSH
